GO term: GABA-gated chloride ion channel activity
Species: Bos taurus
Database: Gene Ontology annotations
Description: Enables the transmembrane transfer of a chloride ion by a channel that opens when GABA has been bound by the channel complex or one of its constituent parts.
Identifier: GO:0022851
Parent terms: is a chloride channel activity; is a transmitter-gated monoatomic ion channel activity; is a ligand-gated monoatomic anion channel activity
Aspect: molecular function
Evidence codes: IBA biological aspect of ancestor; IEA electronic annotation; ISS sequence or structural similarity

Genes annotated directly (10):
- GABRA1 (gamma-aminobutyric acid type A receptor subunit alpha1): contributes to, ISS | enables, ISS
- GABRA3 (gamma-aminobutyric acid type A receptor subunit alpha3): enables, ISS
- GABRA5 (gamma-aminobutyric acid type A receptor subunit alpha5): enables, ISS
- GABRB1 (gamma-aminobutyric acid type A receptor subunit beta1): contributes to, IBA | enables, ISS; IEA
- GABRB2 (gamma-aminobutyric acid type A receptor subunit beta2): contributes to, ISS; IBA
- GABRG2 (gamma-aminobutyric acid type A receptor subunit gamma2): contributes to, ISS | enables, ISS
- GABRP (gamma-aminobutyric acid type A receptor subunit pi): contributes to, IBA | enables, ISS; IEA
- GABRQ (gamma-aminobutyric acid type A receptor subunit theta): contributes to, IBA | enables, IEA
- GABRR2 (gamma-aminobutyric acid type A receptor subunit rho2): contributes to, IBA | enables, ISS
- GABRR3 (gamma-aminobutyric acid type A receptor rho3 subunit): contributes to, IBA
